Organism: Rattus norvegicus
Source: Rat Genome Database disease ontology annotations
Evidence codes: ISO sequence orthology

Genes annotated directly (1):
- Fbxw4 (F-box and WD repeat domain containing 4): ISO from ClinVar PMID:12913067

Disease: split hand-foot malformation 3
A split-hand/foot malformation that has material basis in a contiguous gene duplication syndrome on chromosome 10q24.
Identifier: DOID:0090025
Synonyms: chromosome 10q24 duplication syndrome; distal limb deficiencies with micrognathia; SHFM3; SHSF3
Parent terms: is a chromosomal duplication syndrome; is a split hand-foot malformation; is a Micrognathism
